microRNA set: regulation of organelle assembly (GO:1902115)
Species: Homo sapiens
Database: miEAA, GO Annotations indirect mature

microRNAs (262):
hsa-miR-3666, hsa-miR-4435, hsa-miR-5589-3p, hsa-miR-3148, hsa-miR-6830-5p, hsa-miR-6764-5p, hsa-let-7i-5p, hsa-miR-7852-3p, hsa-miR-4793-3p, hsa-miR-4295, hsa-miR-193b-3p, hsa-miR-219b-3p, hsa-miR-6755-3p, hsa-miR-7113-5p, hsa-miR-92a-2-5p, hsa-miR-4424, hsa-miR-10a-5p, hsa-miR-6510-5p, hsa-miR-202-3p, hsa-miR-921, hsa-miR-326, hsa-miR-4472, hsa-miR-6800-5p, hsa-miR-661, hsa-miR-6794-5p,
hsa-miR-6813-5p, hsa-miR-362-3p, hsa-miR-6134, hsa-miR-4534, hsa-miR-454-3p, hsa-miR-6129, hsa-miR-6848-5p, hsa-miR-30b-3p, hsa-miR-6130, hsa-miR-3117-5p, hsa-miR-3184-5p, hsa-miR-4294, hsa-miR-939-3p, hsa-miR-4668-5p, hsa-miR-130b-3p, hsa-miR-409-3p, hsa-miR-5703, hsa-miR-196b-5p, hsa-miR-4300, hsa-miR-7703, hsa-miR-4797-5p, hsa-miR-378g, hsa-miR-3941, hsa-miR-1237-5p, hsa-miR-338-3p,
hsa-miR-5189-5p, hsa-miR-4312, hsa-miR-6808-5p, hsa-miR-25-3p, hsa-miR-185-3p, hsa-miR-6726-5p, hsa-miR-3691-5p, hsa-miR-4763-3p, hsa-miR-363-5p, hsa-miR-7113-3p, hsa-miR-9500, hsa-miR-6770-5p, hsa-let-7b-5p, hsa-miR-31-5p, hsa-miR-4697-5p, hsa-miR-6133, hsa-miR-6734-5p, hsa-miR-149-5p, hsa-miR-1343-5p, hsa-miR-1471, hsa-miR-6826-3p, hsa-miR-6849-3p, hsa-miR-98-5p, hsa-miR-133a-3p, hsa-miR-7106-5p,
hsa-miR-4449, hsa-miR-222-3p, hsa-miR-670-5p, hsa-miR-6165, hsa-miR-1228-5p, hsa-miR-6731-5p, hsa-miR-4696, hsa-miR-5591-5p, hsa-miR-2115-5p, hsa-miR-1178-3p, hsa-miR-1226-5p, hsa-miR-301a-3p, hsa-miR-6772-3p, hsa-miR-1244, hsa-miR-6834-5p, hsa-let-7g-5p, hsa-miR-4746-5p, hsa-miR-122-5p, hsa-miR-4722-5p, hsa-miR-6873-3p, hsa-miR-92b-3p, hsa-miR-3660, hsa-miR-7110-3p, hsa-miR-4691-3p, hsa-miR-6893-5p,
hsa-miR-625-5p, hsa-miR-8085, hsa-miR-331-3p, hsa-miR-4732-3p, hsa-miR-183-5p, hsa-miR-4489, hsa-miR-1253, hsa-miR-1180-3p, hsa-miR-920, hsa-miR-3187-5p, hsa-miR-6729-5p, hsa-miR-4756-5p, hsa-miR-6796-5p, hsa-miR-6833-3p, hsa-miR-328-3p, hsa-miR-6802-5p, hsa-miR-762, hsa-miR-542-3p, hsa-miR-6745, hsa-miR-1915-3p, hsa-miR-3157-5p, hsa-miR-4433b-3p, hsa-miR-651-3p, hsa-miR-7150, hsa-miR-6719-3p,
hsa-miR-4492, hsa-miR-4505, hsa-miR-4486, hsa-miR-215-5p, hsa-miR-6766-5p, hsa-miR-4649-5p, hsa-let-7c-5p, hsa-miR-6795-3p, hsa-miR-615-5p, hsa-miR-3175, hsa-miR-3165, hsa-miR-6895-3p, hsa-miR-1321, hsa-miR-5681a, hsa-miR-6810-5p, hsa-miR-329-3p, hsa-miR-664b-5p, hsa-miR-6085, hsa-miR-301b-3p, hsa-miR-6756-5p, hsa-miR-3917, hsa-miR-4768-3p, hsa-miR-6500-5p, hsa-miR-4690-5p, hsa-miR-4268,
hsa-miR-4433b-5p, hsa-miR-4488, hsa-miR-1229-3p, hsa-miR-6851-5p, hsa-miR-6798-5p, hsa-miR-423-5p, hsa-miR-6887-3p, hsa-miR-6742-5p, hsa-miR-6127, hsa-miR-184, hsa-miR-3174, hsa-miR-6818-5p, hsa-miR-3677-5p, hsa-miR-765, hsa-miR-1294, hsa-miR-125a-5p, hsa-miR-4716-3p, hsa-miR-939-5p, hsa-miR-3126-5p, hsa-miR-6758-3p, hsa-miR-367-3p, hsa-miR-508-5p, hsa-miR-4526, hsa-miR-1251-3p, hsa-let-7f-5p,
hsa-let-7a-5p, hsa-miR-1285-3p, hsa-miR-3922-5p, hsa-miR-5683, hsa-miR-6730-3p, hsa-miR-4524a-3p, hsa-miR-4768-5p, hsa-miR-2467-5p, hsa-miR-4498, hsa-miR-658, hsa-miR-8485, hsa-miR-4500, hsa-miR-4536-5p, hsa-miR-4783-3p, hsa-miR-1827, hsa-miR-345-3p, hsa-miR-4633-3p, hsa-miR-363-3p, hsa-miR-940, hsa-miR-6875-5p, hsa-miR-6746-5p, hsa-miR-574-5p, hsa-miR-4458, hsa-miR-192-5p, hsa-miR-8065,
hsa-miR-612, hsa-miR-18a-5p, hsa-let-7d-5p, hsa-miR-4516, hsa-miR-5001-5p, hsa-miR-3191-3p, hsa-miR-32-5p, hsa-miR-205-5p, hsa-miR-1207-5p, hsa-miR-124-3p, hsa-miR-200c-3p, hsa-miR-4434, hsa-miR-4725-5p, hsa-miR-130a-3p, hsa-miR-3934-3p, hsa-miR-6783-5p, hsa-miR-196a-5p, hsa-miR-204-5p, hsa-miR-6846-5p, hsa-miR-615-3p, hsa-miR-4652-5p, hsa-miR-4736, hsa-miR-125b-5p, hsa-miR-4530, hsa-miR-302f,
hsa-miR-186-5p, hsa-miR-6860, hsa-miR-5787, hsa-miR-6073, hsa-miR-6817-3p, hsa-miR-5194, hsa-miR-6738-5p, hsa-miR-3144-5p, hsa-miR-200b-3p, hsa-miR-4497, hsa-miR-3151-5p, hsa-miR-4739, hsa-miR-144-3p, hsa-miR-6779-5p, hsa-miR-92a-3p, hsa-miR-4319, hsa-miR-6748-5p, hsa-miR-4448, hsa-miR-1257, hsa-let-7e-5p, hsa-miR-4766-5p, hsa-miR-3622b-5p, hsa-miR-1914-3p, hsa-miR-3689d, hsa-miR-4795-5p,
hsa-miR-4646-3p, hsa-miR-3185, hsa-miR-4779, hsa-miR-4510, hsa-miR-766-3p, hsa-miR-6824-5p, hsa-miR-4281, hsa-miR-6822-3p, hsa-miR-330-5p, hsa-miR-603, hsa-miR-25-5p, hsa-miR-4447
